Organism: Rattus norvegicus
Source: Alliance of Genome Resources disease annotations
Evidence codes: IEA electronic annotation; IMP mutant phenotype

Associated genes (2):
- Ace (angiotensin I converting enzyme): implicated, IMP PMID:16822509
- Serpinf1 (serpin family F member 1): implicated via orthology, IEA based on SERPINF1 (Hsa)

Disease: leukostasis
Abnormal intravascular leukocyte aggregation and clumping often seen in leukemia patients. The brain and lungs are the two most commonly affected organs. This acute syndrome requires aggressive cytoreductive modalities including chemotherapy and/or leukophoresis. It is differentiated from LEUKEMIC INFILTRATION which is a neoplastic process where leukemic cells invade organs.
Identifier: DOID:12986
Synonyms: Leukostases; Leukostasis Syndrome; Leukostasis Syndromes
Parent terms: is a leukocyte disease
